Organism: Homo sapiens
Source: Enrichr library DepMap WG CRISPR Screens Sanger CellLines 2019
Set type: genes whose CRISPR knockout reduces the fitness of a cancer cell line
Resource: https://depmap.org/

Genes (340):
ACAP2, ACTB, ACTR3, ADAR, AIFM1, ALG13, ALG5, ALG8, AP3S1, ARHGAP11A, ARL1, ARPC3, ASCC3, ASH2L, ATP5F1C, ATP5MJ, BARD1, BLM, BNIP3, BOLA3, C19orf53, C3orf62, CAB39, CAPRIN1, CCDC12,
CCDC137, CCDC148, CCDC174, CCDC38, CCNC, CD9, CEP55, CFAP47, CHMP5, CHP1, CKAP2L, CKS2, CLPB, CMTR1, CNOT9, COA7, COCH, COG3, COG8, COQ4, COX19, COX20, COX5A, COX7C, CRIP3,
CRIPT, CRLS1, CSRP2, CSTF1, CTAGE1, CYP3A43, DAP, DCP2, DCTN4, DDX51, DEFB103A, DEFB104B, DEFB129, DENND1C, DHPS, DIS3L2, DNAJB6, DNAJC11, DPM1, EAF1, EDF1, EEF1G, EFNB2, EFR3A, EIF4E2,
ELOF1, ELP2, ERCC6L, ERVV-1, ERVV-2, EXOSC1, FAAP20, FAM133A, FAM133B, FAM91A1, FAM9B, FEN1, FERRY3, FLII, FNBP4, GABPB1, GLMN, GMNN, GOLGA6B, GOT2, GPX4, GTF2H2, GTF2I, GTF3C3, GTF3C4,
GTF3C5, H2AB1, H3C15, H3C8, H4C11, HEPN1, HGS, HIKESHI, HMGN1, HNRNPH3, HNRNPM, HSCB, HSPA13, HTRA2, HYAL4, ICE2, IDI1, IFNA21, IFNA4, IFNA5, IMMT, INTS10, INTS5, IQCB1, ISCA1,
ISCA2, KDM8, KIF14, KISS1, KLF16, KPNA4, KRTAP12-4, KRTAP19-6, KRTAP5-5, KRTAP5-7, KRTAP9-2, LAGE3, LARP7, LARS2, LCE2B, LCMT1, LGALS7B, LLPH, LRRC28, LUC7L2, MAGED4B, MAP2K4, MARCHF5, MATR3, MBD3L3,
MBTPS1, MCL1, MCPH1, MCTS1, MED12, METTL15, METTL17, MIX23, MLST8, MMS19, MRE11, MRPL10, MRPL11, MRPL16, MRPL21, MRPL23, MRPL27, MRPL30, MRPL37, MRPL41, MRPL43, MRPL45, MRPL48, MRPL54, MRPL57,
MRPS18A, MRPS18C, MRPS31, MRPS33, MRPS35, MRPS5, MTPAP, MTRF1L, MYH9, MYL12A, NAE1, NANP, NARS2, NASP, NCKAP1, NCOR1, NDUFA11, NDUFAB1, NDUFAF1, NDUFB5, NDUFV1, NHLRC2, NIT2, NME1-NME2, NOC3L,
NOP53, NSMCE1, NSMCE2, NSMCE3, NUCKS1, NXT1, ODF2L, OIP5, ORC3, ORC5, PAPOLA, PELO, PEX13, PFDN1, PFDN4, PFDN5, PFN1, PGK1, PHGR1, PIGW, PIK3CA, PLA2G10, PNISR, POC1B-GALNT4, POLRMT,
POT1, PPP1CA, PPP2CA, PPP2R2A, PPP3CB, PPP4R3A, PRAMEF10, PRCC, PRKAG2, PRKRIP1, PRPF39, PSG2, PSME3, PTCD3, PTMS, QRSL1, RAB7A, RANBP2, RCOR1, RFC1, RGPD1, RGPD2, RGS13, RMI1, RNASEK,
RNF103-CHMP3, RNF24, RPL10, RPL29, RPN1, RPRD1A, RPS6KB1, RSRC2, RTEL1, RTTN, RUMY4, SARS2, SASS6, SAT2, SELENOK, SHLD2, SHQ1, SLC25A25, SLC25A40, SLFN12L, SLITRK2, SNAP23, SNRPC, SNX6, SPANXN2,
SPANXN3, SPINK14, SRPRB, SSX5, STAMBP, STARD7, SUGT1, SUPT4H1, SURF6, TAF1D, TAMM41, TCEAL7, TCEAL9, TELO2, TEX19, TFAM, TFB2M, THG1L, TIPARP, TMEM242, TMEM258, TOMM20, TPRKB, TTC19, TUBB4B,
TYMS, UBA3, UBA5, UBC, UBE2D2, UBE2H, UCHL5, UFC1, UFM1, UGT1A5, UGT1A8, UGT2B15, UQCRB, UQCRQ, URM1, USP14, USP46, USP7, UTP23, VBP1, VPS16, VPS29, VPS37A, VPS41, VPS52,
WAC, WDR7, WDR73, YEATS4, YME1L1, ZBTB41, ZCCHC7, ZMYM1, ZNF486, ZNF501, ZNF705G, ZNF98, ZNHIT1, ZRSR2, ZYX

Gene set: CAL-33
